signal sequence binding
Homo sapiens, Harmonizome dataset GO Molecular Function Annotations 2023

Interacting selectively and non-covalently with a signal sequence, a specific peptide sequence found on protein precursors or mature proteins that dictates where the mature protein is localized. (Gene Ontology, GO_0005048)

Link: http://amigo.geneontology.org/amigo/term/GO:0005048
Set type: molecular function
Association: gene-molecular function associations from curated gene annotations
Measurement: association by literature curation

Genes (42):
- AP2B1 (adaptor related protein complex 2 subunit beta 1)
- AP2M1 (adaptor related protein complex 2 subunit mu 1)
- BABAM2 (BRISC and BRCA1 A complex member 2)
- BRAP (BRCA1 associated protein)
- CEMIP (cell migration inducing hyaluronidase 1)
- IPO4 (importin 4)
- IPO5 (importin 5)
- KCNIP2 (potassium voltage-gated channel interacting protein 2)
- KDELR1 (KDEL endoplasmic reticulum protein retention receptor 1)
- KDELR2 (KDEL endoplasmic reticulum protein retention receptor 2)
- KDELR3 (KDEL endoplasmic reticulum protein retention receptor 3)
- KPNA1 (karyopherin subunit alpha 1)
- KPNA2 (karyopherin subunit alpha 2)
- KPNA3 (karyopherin subunit alpha 3)
- KPNA4 (karyopherin subunit alpha 4)
- KPNA5 (karyopherin subunit alpha 5)
- KPNA6 (karyopherin subunit alpha 6)
- KPNA7 (karyopherin subunit alpha 7)
- KPNB1 (karyopherin subunit beta 1)
- NFKBIA (NFKB inhibitor alpha)
- NPAP1 (nuclear pore associated protein 1)
- NUP153 (nucleoporin 153)
- NUP214 (nucleoporin 214)
- NUP58 (nucleoporin 58)
- NUP98 (nucleoporin 98 and 96 precursor)
- PEX5 (peroxisomal biogenesis factor 5)
- PEX5L (peroxisomal biogenesis factor 5 like)
- POM121 (POM121 transmembrane nucleoporin)
- POM121B (POM121 transmembrane nucleoporin B (pseudogene))
- POM121C (POM121 transmembrane nucleoporin C)
- POM121L2 (POM121 transmembrane nucleoporin like 2)
- RANBP6 (RAN binding protein 6)
- S100G (S100 calcium binding protein G)
- SEC61A1 (SEC61 translocon subunit alpha 1)
- SEC61A2 (SEC61 translocon subunit alpha 2)
- SRP54 (signal recognition particle 54)
- TIMM22 (translocase of inner mitochondrial membrane 22)
- TNPO1 (transportin 1)
- TNPO2 (transportin 2)
- TOMM20 (translocase of outer mitochondrial membrane 20)
- TOMM20L (translocase of outer mitochondrial membrane 20 like)
- TOMM70 (translocase of outer mitochondrial membrane 70)
